Buchnera aphidicola (Pemphigus spyrothecae): curated Gene Ontology annotations
Source: UniProt-GOA
Evidence codes: ISS sequence or structural similarity

2-isopropylmalate synthase activity (molecular function, GO:0003852)
- leuA (2-isopropylmalate synthase): enables, ISS

cytoplasm (cellular component, GO:0005737)
- leuA: located in, ISS
